Gene set: neuropeptide binding (GO:0042923)
Species: Caenorhabditis elegans
Database: WormEnrichr library Coexpression Predicted GO Molecular Function 2018
Set type: genes predicted for the term from their co-expression with genes already linked to it

Genes (200):
aat-5, abts-3, acr-12, acr-19, acr-2, aex-2, aex-3, aex-6, amt-2, amt-3, arrd-17, avr-14, cal-4, camt-1, capa-1, cat-1, ccb-1, cdkl-1, cest-19, cha-1, che-7, cho-1, cka-2, ckk-1, ckr-2,
clip-1, cmk-1, cng-2, cpna-4, cpna-5, daf-37, daf-38, daf-7, deg-3, dgk-1, dkf-2, dop-1, dop-2, dop-3, dop-5, dop-6, dyn-1, eat-4, egl-2, egl-21, egl-23, egl-3, egl-36, egl-47, exp-2,
F10E7.9, F21D12.3, F43C9.2, flp-1, flp-11, flp-18, flp-22, flp-7, flp-9, gar-1, gar-2, gbb-1, gbb-2, glc-3, glr-1, glr-3, glr-5, gnrr-4, gpa-14, gpa-2, gpa-3, gpa-7, gpcp-1, H10E21.5, hif-1,
ida-1, irk-1, irk-3, jnk-1, K11H12.9, kcc-2, kcnl-1, kcnl-2, kcnl-3, kcnl-4, klp-13, klp-4, klu-1, klu-2, kvs-1, kvs-2, kvs-3, lgc-30, lgc-36, lgc-37, lgc-38, lgc-39, lgc-4, lgc-41, lgc-46,
lgc-56, lgc-57, lgc-58, lim-4, lron-14, M03C11.1, marc-5, mec-1, mec-10, mec-12, mec-17, mec-3, mec-4, mec-7, mgl-2, mgl-3, mod-1, mps-1, ncx-4, nhr-6, nmr-1, npr-1, npr-16, npr-18, npr-26,
npr-27, npr-28, npr-3, npr-4, odr-10, odr-3, pag-3, pde-1, pde-4, pdfr-1, pitp-1, plc-1, ptl-1, rab-3, rab-37, sad-1, saeg-1, sbt-1, scd-2, seb-3, ser-2, ser-3, ser-4, ser-7, shk-1,
shl-1, shw-1, slo-2, snt-1, snt-3, snt-4, snt-5, snt-7, sra-12, sta-1, sulp-1, syd-1, T08G11.3, tag-180, tax-6, tbc-16, tbc-18, tbc-8, tig-2, tom-1, tpa-1, trk-1, trp-1, trp-2, twk-17,
twk-29, twk-3, twk-43, twk-7, tyra-2, tyra-3, ubc-17, ubc-21, unc-10, unc-103, unc-104, unc-13, unc-14, unc-18, unc-2, unc-25, unc-36, unc-43, unc-47, unc-58, unc-7, unc-77, unc-8, unc-80, unc-9
